Compound: PD166886
Species: Homo sapiens
Database: Probes & Drugs

Targets (4):
- HTR2A (5-hydroxytryptamine receptor 2A): cellular pActivity 8.2
- SLC6A2 (solute carrier family 6 member 2): biochemical pActivity 5.46
- SLC6A3 (solute carrier family 6 member 3): biochemical pActivity 7.26
- SLC6A4 (solute carrier family 6 member 4): biochemical pActivity 7.79
